# Myoclonic Epilepsy, Juvenile

Organism: Homo sapiens
Source: Comparative Toxicogenomics Database

Marker or mechanism genes (4):
- EFHC1 (EF-hand domain containing 1): OMIM 254770
- CACNB4 (calcium voltage-gated channel auxiliary subunit beta 4): PMID 10762541
- JRK (Jrk helix-turn-helix protein): PMID 11463517
- GABRA1 (gamma-aminobutyric acid type A receptor subunit alpha1): OMIM 611136

Identifier: MESH:D020190
